Organism: Homo sapiens
Source: ChEA3 tissue library, heart
Content: genes co-expressed with the factor in samples of this tissue

Co-expressed genes (300):
LRCH3, RP11-10O17.1, GCC2, XPNPEP3, CCDC66, ZNF264, FBXL20, AHI1, UNC80, GATAD1, SCLY, ZNF200, PARP8, RP11-551L14.4, SLC1A6, MTAP, ZNF8, NLK, RSBN1L, TMEM52B, MYO5C, LILRA2, ACOX1, GPR65, RP11-849H4.2,
IRAK1BP1, PEX26, RPAIN, C10orf67, RP11-480I12.9, HCAR1, PALB2, ZNF767P, AP4S1, CDC20B, ZNF813, STMND1, POU2AF1, SFTPB, LA16C-431H6.6, ETNK2, ANKRD42, ZNF468, GPR63, CARF, RUNDC3A, RP11-10G12.2, FHIP1A, WDR73, ACTR3C,
SPDYE3, ZNF626, SIRPB1, SEH1L, TTL, ZCCHC8, NGLY1, PSMG4, GAREM1, CEACAM22P, PSPN, TNFAIP8, AC004813.1, ZSCAN2, RPE, RP11-570L14.1, ZNHIT3, ATAD3C, PDZD9, RP13-644M16.4, OR51E2, NDST4, PTH2R, MARVELD3, ZNF157,
WBP2NL, ARL5C, PRAM1, STK32A, WTAPP1, ARHGAP42P5, PHOX2B, RP11-339A11.1, ATP6V0CP1, USP17L6P, PSG11, RP11-546B8.3, RP4-675G8.3, MAGEA11, CTB-23I7.3, ZNF679, RP11-618I10.4, OR10J8P, MSNP1, NPM1P24, RP11-561N12.6, FUT6, FAM131A, RP11-80H5.5, IFT56,
ZBED5, NOL11, SLC4A1, ELMOD3, SDSL, LRRC69, UNKL, HENMT1, PCNX4, COX11, ZNF506, NPHS2, MISO1, BRME1, ALKBH2, AFG2A, MLKL, NARF, DTX4, PSMA6, OGFR, FRS3, PIK3CD, MTG2, CDAN1,
TMEM41B, ZNF555, SHPRH, SNCA, MKNK1, DEMA1, ZBTB7B, BMERB1, GNAI3, DDX23, CERS5, MOSPD2, IPO11, NKAP, SLC25A23, GIMAP1, ARHGAP28, KAT14, SLC39A4, ATPAF2, NANS, TRIM73, RIMKLA, ANK3, RBM5,
CAMK1, CHMP1B, RNASET2, EPB41L5, ZNF471, IFT22, TROAP, OSBPL10, MTND1P10, MX1, SEMA6B, RALGAPA1, SNX11, LGALS8, NCOA1, COQ5, VPS35L, AC069368.3, ARHGAP22, TVP23C, TSLIG1, DHX36, ARHGEF6, ZNF121, ADPGK,
RPS6KB2, CSF3R, AVL9, MRTO4, HUS1, PDS5A, TEN1, PPP1R26P4, VPS13B, C19orf12, PM20D2, TRIM33, SPRYD4, PSEN1, RASGRP3, NUP107, INTU, HLA-F, DPPA4, CCNB3P1, ITGB2, RAB32, GNE, ELK4, EHBP1L1,
LSM7, FKBP11, EFR3A, NFE2L2, RBM8A, LPAL2, FER, ME2, PCNX1, TESC, TLNRD1, TANGO2, PPM1B, H2BC26, POMT2, RBBP6, CCDC12, IRAG1, IFT80, RANBP9, ABCE1, PRMT2IP, IER5, ADGRD1, DDX6,
PPARA, BLOC1S6, RB1CC1, EIF2B3, PHF20L1, FIBP, FOXO3, CBL, FLYWCH1, UBE2J2, KIFC3, VAPB, NOPCHAP1, ANKLE2, UBE2Q1, STARD10, MLLT6, CDC5L, ZNF292, ZNFX1, FRYL, TMEM209, ELOC, KIAA0930, PI4KB,
NFAT5, TMEM170A, HCFC1, ORAI2, SPN, MVD, TMEM123, ZNF546, DCAF11, INO80D, TP53INP1, EVI5, EMP2, AK2, FHIP2B, CAPS2, HYCC2, USH2A, WDR90, STIP1, RP11-9J18.1, ZNF283, GTF2IRD2, RP11-226E21.4, MAPK1IP1L,
DNTTIP2, SSTR2, DPY19L2P2, PUM1, HP1BP3, ZNF141, ZNF793, SMG1P1, CDKL5, PRKCB, NEDD4, TULP4, ATP6V1A, ZNF91, ZNF780B, TMEM182, RAB1B, ZNF529, TPH2, PYGL, EFCAB3, GPATCH2L, KCNB1, ZNF829, KIAA2012

Transcription factor: ZNF808 (zinc finger protein 808)
